Set: hsa-miR-4294
Species: Homo sapiens
Database: Harmonizome dataset TargetScan Predicted Nonconserved microRNA Targets
Link: http://www.targetscan.org/cgi-bin/targetscan/vert_70/targetscan.cgi?mirg=hsa-miR-4294
Set type: microRNA
Association: target gene-microRNA associations predicted using nonconserved miRNA seed sequences
Measurement: association by computational motif search

Genes (386):
SLC5A12, EBF1, MUC21, TCIM, ORC3, LOXL2, PIK3IP1, MRGPRX2, C6orf120, ETV1, ERP29, TEX56P, GLYAT, RNF222, AP1S3, KATNAL2, ABCG5, BPIFB4, R3HCC1L, ACSS3, TRIM52, TNFRSF11B, TMEM179B, ARAP3, CLIC5,
TTC39C, ACSF3, KCTD20, SH2D5, BTN1A1, NEU1, SNED1, MZT1, GABPA, ZNF425, SCFD2, RBBP5, LAMA2, CDH8, SETD1B, PHF20, ACSM5, OSGEP, SNRNP40, ADRA2A, SDK2, ELL3, PLCXD2, C16orf90, KCNH2,
MATCAP2, CLDN19, GPRC5A, KLRC4-KLRK1, IFT38, RP2, PAFAH1B2, SUGP2, ZNF485, ROR1, PRELID2, TMC4, ZKSCAN7, VSX1, CANX, TADA2B, MTG2, H4C16, KLRK1, HSH2D, HABP4, MSH3, SRPK2, C15orf40, TREM1,
SANBR, TMEM17, AARD, PYROXD2, MUC6, LOC100287036, GCDH, FKBP14, GAS2L2, SPATA19, MOG, RAB15, PRRG4, NCKAP5, KRTAP11-1, KCNH6, LRRC27, HTR3C, F2R, MASP2, TRMT10B, TSPAN14, RNF34, QPCTL, FGD5,
ZNF202, FAM163A, TDRKH, F7, CCDC149, SYNPO2, LILRB1, CC2D2A, ZNF426, PHKG2, KRTAP24-1, ROGDI, MRPL19, UAP1L1, DNAH11, SNAP25, CEACAM5, KRT85, PPARD, LILRB5, LINC01588, ATP6V0E1, PIK3CG, ZSWIM4, ZSWIM1,
SLC5A9, CTDSP2, RNF213, RFWD3, ZNF394, CLEC12B, FRY, NAA40, LYPD5, EXD1, FOXJ2, HM13, H1-7, FADS6, VPS53, PXMP4, C3orf62, SPPL3, CLEC4E, RFC3, DMBX1, SUSD4, PIRT, ZNF44, PRR11,
ZNF169, NXT1, TP53AIP1, ANKRD45, CENPA, SFTPB, AEN, HILPDA, BBX, CCR6, KRTAP2-3, ATXN7L1, PLOD1, FFAR2, DIS3L, CD207, RBAK, IL10RB, SYNGR2, POMT1, FUT2, IFIT3, ALOX15B, TNFRSF19, KRIT1,
USP54, KRI1, DSEL, KDM3B, PTK6, SLC37A4, CFAP77, MS4A2, ADAM8, ACTRT3, CDYL, GMEB1, TMEM185B, COX20, IFT74, CCDC97, PPBP, KCNJ5, SURF6, FLG2, TGM5, NBR1, FADS1, CSNK2A2, TAF1L,
MARVELD3, RASSF8, RASGRF1, ISLR2, DNAJC6, PBLD, SMYD4, BCLAF3, CCR2, RTN2, ZNF429, SLX4, OAS3, CCND1, PLEKHG5, SPOP, PRDM9, HABP2, DGLUCY, DNAL1, FCAR, SGO1, NYAP2, GMIP, DHX58,
PLEKHG2, P3H4, SDCBP2, NFKBIB, AKT2, RIC3, MREG, TSLIG1, ACAP2, APOBEC3A, CELSR3, KCNB1, RUNDC3B, ZCCHC14, OLIG3, CENPN, ZNF865, TGM4, NAA16, FGFR1, RPL7L1, KLRG1, SWAP70, PRKD3, KLHL14,
CUBN, TMEM263, ZNF692, DOCK4, G2E3, PTCHD4, OXGR1, GPAT4, MRPL30, ZNF320, ZNF329, TEX19, ZNF841, AP5S1, RTL6, STX6, CD86, ZBTB8A, KCTD21, COMMD2, CXorf65, NOCT, HIP1, PRKCQ, ILF3,
STRN4, SPTSSB, LILRB2, SPG7, POFUT1, LY86, H6PD, PPCDC, MVK, COPA, PRR5, RALGDS, CCNL2, GK5, C2orf68, ASB11, ARMC7, GATD1, CTTNBP2NL, CKMT1A, DHTKD1, XPO7, RNF112, MAN2A2, SWSAP1,
LFNG, HES2, ABCB5, PTPN2, SPEN, KLHL4, LCLAT1, PMVK, SLC35F2, SLC35A1, ESRRB, FBN3, SHC4, UACA, DBF4, PRKCG, SERPINE2, COXFA4, TLR10, TSTD3P, GNE, FAM32A, CREB5, PKIA, CIAO1,
CDC42BPA, STPG1, PTPN14, URB1, HSPA5, WWOX, GTF2H2C, NWD1, DISC1, FAM220A, SRPRB, CSAD, KPNA4, ZNHIT6, OSBPL8, PLCXD1, PLIN5, DSTYK, RFK, PLXNB1, AKT3, RNASE13, MTFR1, SIGLEC10, EVL,
SEPTIN9, ZNF805, PRR23A, WDR72, SLC22A11, TBX21, HOXB2, PABIR3, RCAN2, BEAN1, RNF125, NRBP2, SPG21, SLC46A2, XKR5, TRNAU1AP, P2RX7, LSM1, KIF23, AQP4, IGF2BP3, NAA30, GP9, LRRC2, SHOX2,
SH2D4A, COL16A1, GOSR2, CLLU1, GCLM, FH, MCMBP, CSNK1G1, PRH2, MAP7D3, CRX
